Organism: Macaca mulatta
Source: Gene Ontology annotations
Aspect: biological process
Evidence codes: IEA electronic annotation; ISS sequence or structural similarity

Genes annotated directly (3):
- SOD1 (superoxide dismutase 1): involved in, ISS
- SH2B3 (SH2B adaptor protein 3): involved in, IEA
- NCKAP1L (NCK associated protein 1 like): involved in, IEA

Further genes annotated to more specific terms (62):
- ABCB10 (ATP binding cassette subfamily B member 10)
- AHSP (alpha hemoglobin stabilizing protein)
- AMPD3 (adenosine monophosphate deaminase 3)
- ANXA1 (annexin A1)
- ATP5IF1 (ATP synthase inhibitory factor subunit 1)
- BAP1 (BRCA1 associated deubiquitinase 1)
- CASP3 (caspase 3)
- CDIN1 (CDAN1 interacting nuclease 1)
- CDK5RAP3 (CDK5 regulatory subunit associated protein 3)
- CEBPG (CCAAT enhancer binding protein gamma)
- DMTN (dematin actin binding protein)
- DYRK3 (dual specificity tyrosine phosphorylation regulated kinase 3)
- EPAS1 (endothelial PAS domain protein 1)
- EPO (erythropoietin)
- F7FL02
- FLVCR1 (FLVCR choline and heme transporter 1)
- G6PD (glucose-6-phosphate dehydrogenase)
- GATA1 (GATA binding protein 1)
- HBA (hemoglobin, alpha 2)
- HBA1 (hemoglobin subunit alpha 1)
- HBB (hemoglobin subunit beta)
- HBE1 (hemoglobin subunit epsilon 1)
- HBG2 (hemoglobin, gamma G)
- HBM (hemoglobin subunit mu)
- HBQ1 (hemoglobin subunit theta 1)
- HCLS1 (hematopoietic cell-specific Lyn substrate 1)
- HEATR3 (HEAT repeat containing 3)
- HMOX1 (heme oxygenase 1)
- HSPA9 (heat shock protein family A (Hsp70) member 9)
- IKZF1 (IKAROS family zinc finger 1)
- IL6 (interleukin 6)
- JAK2 (Janus kinase 2)
- KCNQ1 (potassium voltage-gated channel subfamily Q member 1)
- KIT (KIT proto-oncogene, receptor tyrosine kinase)
- KLF1 (KLF transcription factor 1)
- KMT2E (lysine methyltransferase 2E (inactive))
- LYAR (Ly1 antibody reactive)
- MED1 (mediator complex subunit 1)
- MFHAS1 (multifunctional ROCO family signaling regulator 1)
- MIMS2 (mitochondrial inner membrane scaffold 2)
- MPIG6B (megakaryocyte and platelet inhibitory receptor G6b)
- MTHFD1 (methylenetetrahydrofolate dehydrogenase, cyclohydrolase and formyltetrahydrofolate synthetase 1)
- MYB (MYB proto-oncogene, transcription factor)
- NEMP1 (nuclear envelope integral membrane protein 1)
- PLEK2 (pleckstrin 2)
- RACGAP1 (Rac GTPase activating protein 1)
- RCOR1 (REST corepressor 1)
- RPS14 (ribosomal protein S14)
- SELENOW (selenoprotein W)
- SLC15A4 (solute carrier family 15 member 4)
- SLC1A5 (solute carrier family 1 member 5)
- SLC25A38 (solute carrier family 25 member 38)
- SLC25A40 (solute carrier family 25 member 40)
- SMIM1 (small integral membrane protein 1)
- TAL1 (TAL bHLH transcription factor 1, erythroid differentiation factor)
- TRAF3IP2 (TRAF3 interacting protein 2)
- TSPO2 (translocator protein 2)
- UBA5 (ubiquitin like modifier activating enzyme 5)
- UFL1 (UFM1 specific ligase 1)
- XKR8 (XK related 8)
- ZBTB7A (zinc finger and BTB domain containing 7A)
- ZFPM1 (zinc finger protein, FOG family member 1)

GO term: myeloid cell homeostasis
The process of regulating the proliferation and elimination of myeloid cells such that the total number of myeloid cells within a whole or part of an organism is stable over time in the absence of an outside stimulus.
Identifier: GO:0002262
Parent terms: is a immune system process; is a homeostasis of number of cells
Child terms with annotated genes: neutrophil homeostasis (5); mast cell homeostasis (1); erythrocyte homeostasis (58); monocyte homeostasis (1); eosinophil homeostasis (1)
